Organism: Drosophila melanogaster
Source: Alliance of Genome Resources curated wild-type expression

Genes expressed here (20):
- orb2 (orb2): (adult stage, in situ reporter)
- Fas3 (Fasciclin 3): (adult stage, in situ reporter)
- smid (smallminded): (adult stage, in situ reporter) PMID:10512977
- hth (homothorax): (adult stage, in situ reporter)
- mGluR (metabotropic Glutamate Receptor): (adult stage, immunohistochemistry) PMID:22361394
- VGlut (Vesicular glutamate transporter): (adult stage, immunohistochemistry) PMID:18302156; (adult stage, in situ reporter) PMID:18302156; 1 more
- aop (anterior open): (adult stage, in situ reporter)
- ChAT (Choline acetyltransferase): (adult stage, in situ reporter) PMID:19140035
- hec (hector): (adult stage, in situ reporter) PMID:22140564
- Mef2 (Myocyte enhancer factor 2): (adult stage, in situ reporter) PMID:18446784
- Pde11 (Phosphodiesterase 11): (adult stage, in situ reporter)
- TyrRII (Tyramine receptor II): (adult stage, in situ reporter) PMID:25743690
- dnc (dunce): (adult stage, protein expression) PMID:1848082
- gish (gilgamesh): (adult stage, immunohistochemistry) PMID:20826312
- robo1 (roundabout 1): (adult stage, immunohistochemistry) PMID:18215236
- Dop1R1 (Dopamine 1-like receptor 1): (adult stage, immunohistochemistry) PMID:20376353; (adult stage, immunohistochemistry) PMID:22361394; 2 more
- ple (pale): (adult stage, in situ reporter) PMID:19597562
- Pdcd4 (Programmed cell death 4): (adult stage, in situ reporter)
- FMRFa (FMRFamide): (adult stage, immunohistochemistry) PMID:21165976
- Sytbeta (Synaptotagmin beta): (adult stage, in situ reporter)

Further genes annotated to more specific terms (2):
gce, Met

Structure: nodulus
Paired synaptic neuropil domain of the adult brain located just caudal to the ellipsoid body and ventral to the fan-shaped body, on either side of the midline (Hanesch et al., 1989). There are three of these structures, stacked on top of each other from dorsal to ventral, and at least two can be further divided into compartments (Wolff et al., 2015; Wolff and Rubin, 2018). There is asymmetry between the noduli, with one set always lying slightly more anterior than the other (Ito et al., 2014).
Identifier: FBbt:00003680
Synonyms: NO; no; Nod; ventral tubercle
Parent terms: is a synaptic neuropil domain; part of adult central complex
Child terms with annotated genes: nodulus 1 (2); nodulus 2 (2); nodulus 3 (3); nodulus domain (1)
